Gene set: Dorsal peduncular area
Species: Mus musculus
Database: Enrichr library Allen Brain Atlas
Set type: genes expressed above or below the brain average in a brain structure
Resource: http://www.brain-map.org/

Up-regulated or higher (301):
Wif1, Mctp1, Ambp, Hat1, Vac14, Gabpa, E4f1, Bmp2, Serpina12, Golga4, Bst1, Gtpbp4, Slc22a2, Serpina5, Lrrc38, Ormdl1, Bivm, Aanat, Or4k1, Kcng2, Gal3st2, Srsf9, Tprg1, Slc60a1, Neurog2,
Tnfsf13b, Pcsk5, Igf1, Caps2, Nhlrc3, Dusp2, Polr1h, Txndc17, Rab22a, Ppara, Pum1, Rhoh, Sfrp4, Nhp2, Il36a, Ccnyl1, Nipal3, Tff3, Bace2, Gpat3, ZNF408, Npc1l1, Sema4d, Gjb4, Adck5,
Zfp2, Cldn9, Pld4, Fer1l5, S1pr1, C3ORF67, Helt, Tmem245, Mcoln3, Or51d1, Gpr65, Ccl5, Sec61b, Aldh3a1, C18ORF21, Inhbc, Gzma, Chek1, Igsf21, TNFRSF10A, Hoxc9, Pm20d2, Fscn2, Zfp786, Tafa4,
Nmur2, Mov10l1, Ap1m2, Rbm6, Nup210l, Capsl, Ifngr2, C9ORF116, Tgds, Tekt3, Akna, C9ORF43, Kcnk9, Lyplal1, Mtx2, OR7C1, Slc35a3, Frzb, Plin3, Ets2, Ly9, Sorbs3, Tfpi2, Gabrr2, Gprc6a,
Cldn19, Lilrb4a, Ndst3, Ptx4, Pgap1, Aipl1, Akap7, Sun3, Rdh12, Pcdhgb1, Lrrc25, Catsperb, Tceanc, Hmox1, Aspm, Brpf3, Tdrd6, Nsun3, Cxcl12, Fcer1g, Foxm1, Hoxb4, Aldob, Krt17, Oip5,
Tbc1d30, S100a4, Nbeal2, Fam3c, Rapsn, Zmynd15, Dnajc19, Cdh17, Nccrp1, Ranbp17, Zfr, S100g, Dpp4, Hoxd13, Mapk12, Cd180, Igbp1, Duox1, A3galt2, Cpsf4l, Slc44a5, Ltbp1, SLCO1A2, Tmem69, Trp53i13,
Taar6, Prom1, Mrgprd, Camp, HLA-A, Igsf1, Sh2d6, Tmem63c, C2ORF50, Guf1, Teddm1a, Astl, Figla, Plb1, Ankrd17, Myot, Gdpd4, C5ORF45, Pias3, Kank1, Pnpla5, Cdkn3, Ormdl2, Metap1, Sox17,
Gk2, Mmp21, Sirpb1a, Endog, Aqp8, Chmp6, Ppp1r35, Baiap2l2, Plekha2, Pdlim1, Nlrc4, Clec4a2, Cd68, Tslp, Ppp6c, Crabp1, Cenpo, Tm4sf20, Hspg2, Wnt5b, Gdf15, Psma8, Tfap2e, Rrm1, Prf1,
Tbc1d12, Tpo, Cdkn2a, Grk5, Selplg, Stat2, Pold1, Bmp2k, Tmem94, Tbk1, Usp37, Ncapg2, OR8H1, HIST2H3A, Tex9, Lipt1, Cst6, Dcstamp, Cox15, Arhgap42, Eri1, Srd5a2, Ppp3r2, Cdk5rap1, Vcl,
Gadd45g, Dcst1, Slc15a4, Ampd1, Uxt, Sox11, Abcb11, Bpifa3, Pkp4, Ppp1r3b, Sema3a, Usp42, Or52b2, Sycp3, Marchf11, Plpp7, Matcap1, Dut, Iqck, Gprc5a, Bbs1, Adamts13, Scn3a, Slc40a1, Dkk4,
Slc12a1, C1qtnf3, Wdr45, Iqch, Gemin6, Map2k2, Gxylt1, Cth, Lrrc15, P2ry14, Ptpn1, Plch1, Slc45a2, Ccn3, Pla2g4c, Xirp1, Mbd4, Slc7a7, Marchf1, Taf6l, Slc35d2, Lyzl1, Mlana, Entpd8, Cd274,
Gcat, R3hdml, Usp51, STRA13, Cacng1, Tent4b, Unc93a, Dedd, Lrch4, Rab44, Ddr2, Rims4, Cdh16, Prr15l, Kcnh6, Clec1a, KIAA0040, Mamstr, Nubpl, Dhrs9, Wdr25, Neil2, Vdr, Rnf183, Ppfibp1,
Osbpl11

Down-regulated or lower (300):
Acsbg1, Acsm5, Actl9, Adamts14, Adap2, Adgrg3, Adipor2, Adpgk, Aebp1, Aen, Afp, Agmat, Ak8, Als2cl, Ampd2, Angptl1, Ankrd33, Arhgap9, Arrdc1, Arrdc2, Aspa, Tat, Atp13a4, Atp4a, Bcl2l14,
Blmh, Bmp15, Btd, C1ORF177, C1ORF194, C1ra, C2cd3, C6ORF211, C7ORF49, C9ORF156, Cables1, Cad, Catsper1, Cbln1, Ccdc137, Ccdc54, Ccdc63, Ccdc68, Ccdc8, Cd40, Cd46, Cdh22, Cdk5, Cdkn2aip, Cdkn2d,
Cdx4, Cdyl, Cep350, Cfap251, Cfap57, Ciao3, Cited1, Clca1, Col15a1, Cox16, Crabp2, Crot, Csad, Csrp3, Ctsc, Cyp2r1, Cytl1, Ddx60, Dio1, Dpf2, Dpy19l2, Dtx3l, Dus4l, Eef2kmt, Efcab9,
Eif2b1, Elovl1, Elovl5, Emb, Epha8, Ephb4, Ephx3, Etfrf1, Evpl, Exosc3, Exosc4, F2r, Fam89b, Fbn1, Fbn2, Fgb, Fmn1, Fnta, Fntb, Foxr2, Frrs1, Fsd2, Fshb, Fzd9, G0s2,
G3bp1, Gbp7, Gcnt3, Gemin7, Gfra4, Gjd3, Gosr1, Gpatch2, Gpld1, Gpx6, Greb1, Grin2d, Grk1, Gtf2a1l, Hcn2, Ppox, Hecw1, Hes6, Hmg20b, Hmgcll1, Hmx3, Hpn, Hps6, Hspb8, Htra2,
Ifng, Igfals, Il12rb1, Il33, Il6st, Ip6k3, Iqcg, Isoc1, Itgb4, Izumo3, Kcnj10, Kctd5, KIAA1522, KIAA1751, Kif26b, Kprp, Krt16, Krt27, Krt8, Lamb2, Lax1, Ldlr, Lipk, Lrp10, Lrrc69,
Lsm6, Ltbp3, Macrod1, Map3k6, Gck, Gckr, Marchf8, Mcc, Med6, Mettl15, Mlxipl, Mmp8, Mos, Morn2, Mrgprf, Mrps24, Ms4a5, Mtfr1, Mtrr, Mtus1, Ncr1, Nexn, Nfkbib, Nfkbie, Nhs,
Nkapl, Npbwr1, Nsmaf, Nudt12, Numa1, Nxn, Nxt2, Oca2, Oplah, Or52d1, Orc3, Otud7b, P2ry1, P4ha3, Pdcd1lg2, Pdcd2, Pfas, Ggt1, Pgm3, Pi15, Pigt, Pirb, Pla2g10, Pla2g4b, Pla2r1,
Plekha4, Plekha8, Plk1, Pno1, Pnpla7, Poll, Pop7, Pparg, Ppcs, Ppp1r14d, Ppp4r1, Prkd1, Prodh2, Prr15, Prss33, Prss36, Prss42, Pgf, Ptgir, Ptprcap, Rabep2, Rabl2, Rbm47, Rbms3, Rbpms2,
Rcan3, Rgs10, Rhbdf2, Rhoc, Rhod, Rhog, Rnaseh2c, Rnf170, Rspo4, Scn9a, Scx, Sdr9c7, Sdsl, Septin6, Sgo1, Sh2b2, Sigmar1, Slc22a5, Slc25a45, Slc39a8, Slc3a1, Slc41a2, Slc43a1, Slc4a2, Slc6a9,
Slc7a10, Slco4a1, Snx31, Sox21, Spag6, Spef2, Spg7, Spink5, Sstr5, St8sia6, Stard9, Stat1, Stoml3, Tas1r1, TAS2R41, Tcerg1, Tekt4, Tgif1, Tie1, Timm17b, Timp4, Tktl2, Tlr3, Tmem126b, Tmem154,
Tmem167, Tmprss4, Tnni1, Tnni2, Trim28, Ttc34, Ubac1, Ube2d2a, Ube2i, Ube2r2, Ubxn8, Ush1c, Ush2a, Washc4, Wdr64, Wnt1, Yipf2, Yipf6, Zcchc4, Zcwpw2, Zfp512, Zfp609, ZNF566, ZNF606, Znhit6
